salivary gland morphogenesis (GO:0007435)
Drosophila melanogaster, FlyEnrichr library GO Biological Process 2018

Set type: genes annotated to a Gene Ontology biological process

Genes (66):
AdamTS-A, betaTub85D, bin, BthD, Btk, btl, btsz, caps, chic, cora, crb, CrebA, deltaCOP, dia, dnt, drl, Drl-2, dsh, egl, eya, eyg, fkh, fog, fz, fz2,
gammaCOP, gsb, Gyc76C, hkb, hry, if, jeb, LanB2, lolal, mew, Mtl, pan, PH4alphaSG1, PH4alphaSG2, Pi3K92E, Pten, Pvf1, Pvf2, Pvf3, Pvr, Rac1, Rac2, raw, retn, rho,
Rho1, rib, Ser, shg, shi, sigmar, Src42A, Src64B, srp, tin, trh, trn, twi, Wnt4, Wnt5, zip
